Organism: Xenopus laevis
Source: Alliance of Genome Resources disease annotations
Evidence codes: IEA electronic annotation

Associated genes (1):
- sptlc1.L (serine palmitoyltransferase, long chain base subunit 1 L homeolog): implicated via orthology, IEA based on SPTLC1 (Hsa)

Disease: hereditary sensory and autonomic neuropathy type 1A
A hereditary sensory and autonomic neuropathy type 1 characterized by onset of sensorimotor axonal neuropathy in the first or second decades of life that has material basis in heterozygous mutation in the SPTLC1 gene on chromosome 9q22.
Identifier: DOID:0070152
Synonyms: hereditary sensory and autonomic neuropathy, type IA; hereditary sensory and autonomic neuropathy type IA, severe; hereditary sensory and autonomic neuropathy type I, severe; hereditary sensory neuropathy type 1A; hereditary sensory neuropathy type IA; hereditary sensory radicular neuropathy, autosomal dominant, type 1A
Parent terms: is a hereditary sensory and autonomic neuropathy type 1
